Phenotype: metal resistance: decreased (zinc(2+))
Species: Candida albicans SC5314
Database: Candida Genome Database phenotype annotations
Parent terms: is a metal resistance: decreased

Genes whose perturbation gives this phenotype (2):
- TFP1 (H(+)-transporting V1 sector ATPase subunit A): null, homozygous diploid, classical genetics PMID:25220074
- ZRC1: null, homozygous diploid, classical genetics PMID:29727465
